microRNA set: MYO18A
Species: Homo sapiens
Database: miEAA, miRTarBase mature

microRNAs (71):
hsa-miR-1-3p, hsa-miR-1269a, hsa-miR-1269b, hsa-miR-1273h-5p, hsa-miR-1288-5p, hsa-miR-1299, hsa-miR-149-3p, hsa-miR-1827, hsa-miR-1910-3p, hsa-miR-193b-3p, hsa-miR-204-5p, hsa-miR-211-5p, hsa-miR-302c-5p, hsa-miR-30b-3p, hsa-miR-30c-1-3p, hsa-miR-30c-2-3p, hsa-miR-3126-5p, hsa-miR-335-5p, hsa-miR-3614-5p, hsa-miR-3649, hsa-miR-3689a-3p, hsa-miR-3689b-3p, hsa-miR-3689c, hsa-miR-378j, hsa-miR-3938,
hsa-miR-4257, hsa-miR-4482-3p, hsa-miR-4514, hsa-miR-4520-2-3p, hsa-miR-4529-3p, hsa-miR-4692, hsa-miR-4728-5p, hsa-miR-4752, hsa-miR-4755-5p, hsa-miR-4780, hsa-miR-4782-5p, hsa-miR-5006-3p, hsa-miR-5009-5p, hsa-miR-516b-5p, hsa-miR-543, hsa-miR-5584-3p, hsa-miR-5706, hsa-miR-623, hsa-miR-6500-3p, hsa-miR-6511a-5p, hsa-miR-6779-5p, hsa-miR-6780a-5p, hsa-miR-6780b-3p, hsa-miR-6785-5p, hsa-miR-6788-5p,
hsa-miR-6799-5p, hsa-miR-6801-5p, hsa-miR-6808-5p, hsa-miR-6832-3p, hsa-miR-6833-5p, hsa-miR-6839-5p, hsa-miR-6847-5p, hsa-miR-6861-3p, hsa-miR-6873-5p, hsa-miR-6875-5p, hsa-miR-6881-3p, hsa-miR-6883-5p, hsa-miR-6893-5p, hsa-miR-7106-5p, hsa-miR-7159-3p, hsa-miR-7847-3p, hsa-miR-7850-5p, hsa-miR-8058, hsa-miR-877-3p, hsa-miR-887-5p, hsa-miR-940
